Organism: Homo sapiens
Source: Gene Ontology annotations
Aspect: biological process
Evidence codes: IDA direct assay; IMP mutant phenotype

Genes annotated directly (2):
- SH3BP1 (SH3 domain binding protein 1): involved in, IMP PMID:24841563
- WDR1 (WD repeat domain 1): involved in, IDA PMID:15629458

Further genes annotated to more specific terms (44):
TMOD4, ADD1, PDXP, PLEKHH2, PIK3CA, CFL2, SEMA5A, EPS8, CARMIL2, TWF2, SWAP70, MTPN, VIL1, CARMIL1, CAPG, RDX, VILL, ASB2, AVIL, ADD3, ADD2, LIMA1, ACTN2, LMOD2, TMOD1,
CRACD, SCIN, FLII, CAPZA3, SVIL, LMOD1, TMOD3, CAPZA1, WASHC2C, PLEK, CAPZB, TMOD2, LMOD3, TRIOBP, F2RL1, CAPZA2, CFL1, TWF1, GSN

GO term: regulation of actin filament depolymerization
Any process that modulates the frequency, rate or extent of the disassembly of actin filaments by the removal of actin monomers from a filament.
Identifier: GO:0030834
Synonyms: regulation of actin depolymerization
Parent terms: is a regulation of actin polymerization or depolymerization; is a regulation of protein depolymerization
Regulates: regulates actin filament depolymerization
Child terms with annotated genes: negative regulation of actin filament depolymerization (32); positive regulation of actin filament depolymerization (12); regulation of barbed-end actin filament capping (7)
